# DIPICOLINIC ACID

Organism: Homo sapiens
Source: Probes & Drugs

Targets (10):
- ACMSD (aminocarboxymuconate semialdehyde decarboxylase): biochemical pActivity 4.82
- AMPC: biochemical pActivity 5.55
- BLANDM-1: biochemical pActivity 5.16
- BLAVIM: biochemical pActivity 4.38
- BLAVIM-13: biochemical pActivity 4.32
- BLAVIM-2: biochemical pActivity 5.78
- FBXO3 (F-box protein 3): biochemical pActivity 4.55
- FFP: biochemical pActivity 5.4
- KDM4E (lysine demethylase 4E): biochemical pActivity 5.05
- TSHR (thyroid stimulating hormone receptor): biochemical pActivity 5.8
